Organism: Homo sapiens
Source: MSigDB 2026.2.Hs, Human Phenotype Ontology

Members (34):
- ABCC8 (ATP binding cassette subfamily C member 8)
- AGPAT2 (1-acylglycerol-3-phosphate O-acyltransferase 2)
- AKT2 (AKT serine/threonine kinase 2)
- ALMS1 (ALMS1 centrosome and basal body associated protein)
- APPL1 (adaptor protein, phosphotyrosine interacting with PH domain and leucine zipper 1)
- BLK (BLK proto-oncogene, Src family tyrosine kinase)
- BSCL2 (BSCL2 lipid droplet biogenesis associated, seipin)
- CEL (carboxyl ester lipase)
- CIDEC (cell death inducing DFFA like effector c)
- DCAF17 (DDB1 and CUL4 associated factor 17)
- EIF2AK3 (eukaryotic translation initiation factor 2 alpha kinase 3)
- GCK (glucokinase)
- HNF1A (HNF1 homeobox A)
- HNF4A (hepatocyte nuclear factor 4 alpha)
- INS (insulin)
- INSR (insulin receptor)
- KCNJ11 (potassium inwardly rectifying channel subfamily J member 11)
- KLF11 (KLF transcription factor 11)
- LEP (leptin)
- LEPR (leptin receptor)
- LIPE (lipase E, hormone sensitive type)
- LMNA (lamin A/C)
- MICU1 (mitochondrial calcium uptake 1)
- NEUROD1 (neuronal differentiation 1)
- NOTCH3 (notch receptor 3)
- NSMCE2 (NSE2 SUMO ligase component of SMC5/6 complex)
- PAX4 (paired box 4)
- PDX1 (pancreatic and duodenal homeobox 1)
- PIK3R1 (phosphoinositide-3-kinase regulatory subunit 1)
- PLAAT3 (phospholipase A and acyltransferase 3)
- PLIN1 (perilipin 1)
- PPARG (peroxisome proliferator activated receptor gamma)
- XRCC4 (X-ray repair cross complementing 4)
- ZMPSTE24 (zinc metallopeptidase STE24)

Set: HP_INSULIN_RESISTANT_DIABETES_MELLITUS
Insulin-resistant diabetes mellitus. A type of diabetes mellitus related not to lack of insulin but rather to lack of response to insulin on the part of the target tissues of insulin such as muscle, fat, and liver cells. This type of diabetes is typically associated with increases both in blood glucose concentrations as well as in fasting and postprandial serum insulin levels. [https://orcid.org/0000-0002-0736-9199, PMID:7706500]
Exact source: HP:0000831
